Organism: Macaca mulatta
Source: Gene Ontology annotations
Aspect: biological process
Evidence codes: IEA electronic annotation

Genes annotated directly (1):
- NLGN2 (neuroligin 2): involved in, IEA

GO term: positive regulation of inhibitory postsynaptic potential
Any process that activates or increases the frequency, rate or extent of inhibitory postsynaptic potential (IPSP). IPSP is a temporary decrease in postsynaptic membrane potential due to the flow of negatively charged ions into the postsynaptic cell. The flow of ions that causes an IPSP is an inhibitory postsynaptic current (IPSC) and makes it more difficult for the neuron to fire an action potential.
Identifier: GO:0097151
Synonyms: positive regulation of inhibitory post-synaptic membrane potential; positive regulation of IPSP
Parent terms: is a positive regulation of nervous system process; is a modulation of inhibitory postsynaptic potential
Regulates: positively regulates inhibitory postsynaptic potential
